Organism: Mus musculus
Source: MSigDB 2026.2.Mm, Mammalian Phenotype Ontology

Members (238):
4930447C04Rik Abhd2 Acvr2a Adamts1 Adrm1 Agpat1 Ahr Akt2 Ambp Amh Ankrd31 Apc Aqp4 Aqp8 Arid5b Asah1 Atm Atr Bax Bcl2 Bcl2l1 Bmi1 Bmp15 Bmpr1b Bnc1
Brca2 Brip1 Brme1 Camk4 Casp2 Casp3 Cbfa2t2 Cbs Ccnd2 Ccs Cdh5 Cdk2 Cdk6 Cdkn1b Cdkn1c Cebpb Cga Chst3 Clpp Cpeb3 Crybb2 Csf1 Csf2 Cyp19a1 Cyp27b1
Dazap1 Dazl Ddx20 Dmc1 Dmrta1 E330023G01Rik Eef2k Efna5 Egr1 Elavl2 Esr1 Esr2 Ewsr1 Ezhip Faap100 Faap20 Fads2 Fanca Fancc Fancd2 Fancf Fancg Fancl Fancm Fhl2
Figla Fmr1 Fos Foxc1 Foxl2 Foxo3 Fshb Fshr Fst Fzd1 Gadd45g Galt Gas2 Gclm Gdf9 Ggt1 Ghr Gja1 Gmnc Gnrh1 Gnrhr Gpr149 Grem2 Helq Hfm1
Hmmr Hsf2 Hsf2bp Il33 Immp2l Inha Inhba Irs2 Kash5 Kif18a Kiss1r Kit Kitl Kl Kpna1 Lats1 Lep Lepr Lfng Lhb Lhcgr Lhx8 Lin28a Mad2l2 Mcm8
Mcm9 Mcph1 Mei4 Meioc Meiosin Mex3b Mlh1 Msh5 Nbn Nemp1 Nfe2l2 Nhlh2 Nlrp2 Nobox Npc1 Nr0b1 Nr2c2 Nsmf Ntrk2 Oas1d Otx1 Pabpc1l Patl2 Pcsk6 Pcyt1b
Pgr Pin1 Polr3h Prdm9 Prkaa1 Prlr Prokr2 Prop1 Psmc3ip Ptger2 Ptgs2 Pth2 Ptk2b Ptpn6 Ptx3 Rad21l Ranbp9 Rec114 Rec8 Redic1 Rfwd3 Rnf111 Rspo1 Safb Scai
Scaper Selenbp1 Sfrp4 Sgpl1 Sh2b1 Six6 Slx4 Smad3 Smc1b Smpd3 Sod1 Sohlh1 Sohlh2 Sox3 Spata22 Spidr Spo11 Sry Star Stk35 Stra8 Sun1 Swsap1 Syce1 Syce3
Sycp1 Sycp2l Taf4b Tbpl2 Terb1 Terb2 Tex12 Tgfbr3l Thumpd1 Tial1 Tiparp Tm9sf5 Tmco1 Tnfaip3 Tnfaip6 Top6bl Trip13 Trp73 Ubb Ube3a Uchl1 Vdr Vgf Vrk1 Wdr11
Wt1 Wwox Ybx2 Ythdc2 Zc3hc1 Zcchc8 Zcwpw1 Zfx Zglp1 Zp1 Zp2 Zp3 Zswim7

Gene list: MP_ABNORMAL_OVARIAN_FOLLICLE_MORPHOLOGY
any structural anomaly of the sac-like structure in the ovary which surrounds an ovum
Exact source: MP:0001131
